Organism: Mus musculus
Source: CellMarker 2.0
Tissue: Gut
Condition: normal

Marker genes (2):
- Ccr5 (C-C motif chemokine receptor 5): experiment (PMID 33462454)
- Cxcr3 (C-X-C motif chemokine receptor 3): experiment (PMID 33462454)

Cell type: T helper(Th) cell, Gut
Papers: Gut CD4 + T cell phenotypes are a continuum molded by microbes, not by T H archetypes. Nature immunology 2021 (PMID 33462454)
